Disease: chronic recurrent multifocal osteomyelitis
Species: Rattus norvegicus
Database: Rat Genome Database disease ontology annotations
Description: An osteomyelitis characterized by multiple foci of painful swelling of bones, mainly in the metaphyses of the long bones, in addition to the pelvis, the shoulder girdle and the spine.
Identifier: DOID:0060645
Synonyms: chronic multifocal osteomyelitis; chronic osteomyelitis; CMO; CRMO
Parent terms: is a spinal disease; is a osteomyelitis
Child terms with annotated genes: Majeed syndrome (1); interleukin-1 receptor antagonist deficiency (2); Chronic recurrent multifocal osteomyelitis 3 (1)
Evidence codes: ISO sequence orthology; ISS sequence or structural similarity

Genes annotated directly (3):
- Il1r1 (interleukin 1 receptor type 1): ISO from CTD
- Pstpip2 (proline-serine-threonine phosphatase-interacting protein 2): ISS from MouseDO
- Tert (telomerase reverse transcriptase): ISO from ClinVar PMID:25741868

Genes annotated directly: ISO from ClinVar (4):
Acyp2, Mlkl, Mynn, Zbtb46

Further genes annotated to more specific terms (3):
- Nfkbia (NFKB inhibitor alpha)
- Il1rn (interleukin 1 receptor antagonist)
- Lpin2 (lipin 2)
